Organism: Homo sapiens
Source: Harmonizome dataset HMDB Metabolites of Enzymes
Set type: metabolite
Association: protein-metabolite associations by manual literature curation
Measurement: association by literature curation

Genes (34):
APOA1, APOA4, APOA5, APOB, APOC3, APOE, CD36, CEL, CES1, CETP, CPT1A, CPT1B, CPT2, DGAT1, DGAT2, LIPA, LIPC, LIPE, LIPF, LIPG, LPL, MGLL, MOGAT1, MOGAT2, MOGAT3,
MTTP, P4HB, PLB1, PNLIP, PNLIPRP1, PNLIPRP2, PNPLA3, PNPLA4, SLC27A1

Set: TG(22:2(13Z,16Z)/18:4(6Z,9Z,12Z,15Z)/18:3(9Z,12Z,15Z))
Link: http://www.hmdb.ca/metabolites/HMDB54584
